# CIS-GOLGI NETWORK

Organism: Homo sapiens
Source: Enrichr library COMPARTMENTS Curated 2025
Set type: proteins located in a subcellular compartment
Resource: https://compartments.jensenlab.org/Search

Genes (63):
- GOLGA8M (golgin A8 family member M)
- IFT20 (intraflagellar transport 20)
- KDELR2 (KDEL endoplasmic reticulum protein retention receptor 2)
- TRAPPC3L (trafficking protein particle complex subunit 3L)
- BLZF1 (basic leucine zipper nuclear factor 1)
- GOLGA6C (golgin A6 family member C)
- BOK (BCL2 family apoptosis regulator BOK)
- TRAPPC6B (trafficking protein particle complex subunit 6B)
- SCFD1 (sec1 family domain containing 1)
- RNF183 (ring finger protein 183)
- GOLIM4 (golgi integral membrane protein 4)
- GOLGA8H (golgin A8 family member H)
- GOLGA8K (golgin A8 family member K)
- TRAPPC6A (trafficking protein particle complex subunit 6A)
- ERGIC2 (ERGIC and golgi 2)
- GOLGA6B (golgin A6 family member B)
- GORASP1 (golgi reassembly stacking protein 1)
- MAP6 (microtubule associated protein 6)
- AKAP9 (A-kinase anchoring protein 9)
- LRPAP1 (LDL receptor related protein associated protein 1)
- B3GAT3 (beta-1,3-glucuronyltransferase 3)
- GOLGA2 (golgin A2)
- KDELR3 (KDEL endoplasmic reticulum protein retention receptor 3)
- PMEL (premelanosome protein)
- RAB29 (RAB29, member RAS oncogene family)
- BCL9 (BCL9 transcription coactivator)
- TRAPPC3 (trafficking protein particle complex subunit 3)
- GOLGA8R (golgin A8 family member R)
- ATP2C1 (ATPase secretory pathway Ca2+ transporting 1)
- GOLGA8S (golgin A8 family member S)
- TMED10 (transmembrane p24 trafficking protein 10)
- TMED5 (transmembrane p24 trafficking protein 5)
- TMEM165 (transmembrane protein 165)
- GOLGA8Q (golgin A8 family member Q)
- GOLGA8J (golgin A8 family member J)
- SCYL1 (SCY1 like pseudokinase 1)
- COPZ2 (coat protein complex I subunit zeta 2)
- DDHD2 (DDHD domain containing 2)
- ANGEL1 (angel homolog 1)
- GOLGA8N (golgin A8 family member N)
- HOOK3 (hook microtubule tethering protein 3)
- GOLGA6D (golgin A6 family member D)
- HLA-G (major histocompatibility complex, class I, G)
- SLC35H1 (solute carrier family 35 member H1)
- PTGES2 (prostaglandin E synthase 2)
- GOLGA8B (golgin A8 family member B)
- GORASP2 (golgi reassembly stacking protein 2)
- GOLGA8F (golgin A8 family member F)
- GOLGB1 (golgin B1)
- GOLGA8A (golgin A8 family member A)
- BET1 (Bet1 golgi vesicular membrane trafficking protein)
- VPS13B (vacuolar protein sorting 13 homolog B)
- MAP6D1 (MAP6 domain containing 1)
- GOLGA8T (golgin A8 family member T)
- KDELR1 (KDEL endoplasmic reticulum protein retention receptor 1)
- FKTN (fukutin)
- GOLGA8O (golgin A8 family member O)
- RAB30 (RAB30, member RAS oncogene family)
- RETREG1 (reticulophagy regulator 1)
- AZIN2 (antizyme inhibitor 2)
- GOLGA6A (golgin A6 family member A)
- MPPE1 (metallophosphoesterase 1)
- GPR108 (G protein-coupled receptor 108)
